Charcot-Marie-Tooth disease, demyelinating, IIA 1H
Homo sapiens, GenCC gene-disease validity submissions

Identifier: MONDO:0030689

Genes (1):
- FBLN5 (fibulin 5): strong (autosomal dominant, Labcorp Genetics (formerly Invitae)) PMID:21576112 PMID:23328402
